Organism: Caenorhabditis elegans
Source: WormEnrichr library GO Molecular Function AutoRIF Predicted zscore
Set type: genes predicted for the term from their co-expression with genes already linked to it

Genes (200):
T24B8.7, R10E4.11, let-526, cnk-1, mask-1, B0511.12, M106.2, npp-14, znf-236, swsn-1, hrpr-1, zyg-9, athp-1, C50F2.2, hrpu-1, hmp-2, mbk-2, ubr-5, icp-1, wve-1, dna-2, F41H10.3, gsox-1, gld-4, pqn-59,
let-711, ced-3, tres-1, zen-4, dpy-28, mes-4, gon-4, hda-1, dip-2, unc-34, phf-10, snrp-200, brf-1, trcs-2, unc-71, chd-7, unc-40, citk-1, meg-2, C50B6.3, K10C3.4, kin-4, C32D5.10, sop-3, Y77E11A.7,
npp-8, mcm-2, tmem-131, ccr-4, scc-3, mep-1, mel-11, lem-4, apr-1, pqe-1, ing-3, glp-1, Y50D7A.8, src-1, smc-3, xpo-1, picd-1, set-16, rsa-2, ZK688.5, cmtr-1, pbrm-1, Y53F4B.9, npp-3, scc-2,
nfi-1, D1044.6, rict-1, par-3, ssl-1, attf-3, swsn-4, gei-4, Y119C1A.1, ulp-2, crml-1, mys-2, sam-10, npp-7, ced-9, pfs-2, sin-3, plk-1, smk-1, rga-4, pig-1, ama-1, vab-1, ifet-1, plx-1,
sur-2, fzr-1, arid-1, maco-1, pqn-87, gei-6, mel-28, cnt-2, sftb-1, jmjd-2, lex-1, taf-1, gex-3, smc-4, dock-11, bltp-2, srgp-1, spr-5, ppm-1.D, wnk-1, tsct-2, Y48G1C.8, mrck-1, Y79H2A.3, ztf-20,
tlk-1, capg-1, M03C11.3, scc-1, pqn-41, dcap-2, cam-1, top-2, snf-6, rgr-1, hcp-6, inpp-4B, taf-6.2, rcor-1, ani-1, tim-1, sumv-1, citk-2, prp-8, atm-1, mcm-7, unc-84, him-1, hsr-9, sup-17,
hmp-1, tra-2, noca-1, tam-1, lin-36, mcd-1, npp-10, pqn-20, lat-1, let-418, trr-1, spat-3, smgl-2, pis-1, pole-1, dhhc-8, egl-27, isw-1, W04A8.6, npp-6, cyk-4, hcp-1, swsn-7, dog-1, fnip-2,
F56C9.10, emb-5, lin-13, rbm-26, pqn-65, coh-1, ten-1, T09B4.5, mtm-3, csk-1, cdc-25.2, rig-4, cip-2A, let-765, apc-17, spt-5, panl-3, F33E11.3, sas-1, mig-38, cbp-1, mes-1, npp-21, taf-2, F12F6.1

Gene set: ribonuclease activity (GO:0004540)
